BTG3-AS1 (BTG3 antisense RNA 1)
Homo sapiens, LncTarD

Negatively regulated targets (1):
- MIR21 (microRNA 21): Osteosarcoma, cell proliferation(+);cell migration(+);cell invasion(+); PMID 29323740
